Organism: Homo sapiens
Source: KEA3, PhosD.All library
Content: substrates predicted by PhosD

Predicted substrates (9):
EZR MCF2 MSN NF2 PHLPP2 PTK2 RASA1 RDX ROCK1

Kinase: MAP4K4 (mitogen-activated protein kinase kinase kinase kinase 4)
